# peptidase activity

Organism: Canis lupus familiaris
Source: Gene Ontology annotations
Aspect: molecular function
Further genes annotated only to more specific terms: 385
Evidence codes: IBA biological aspect of ancestor; IEA electronic annotation; ISS sequence or structural similarity

Catalysis of the hydrolysis of a peptide bond. A peptide bond is a covalent bond formed when the carbon atom from the carboxyl group of one amino acid shares electrons with the nitrogen atom from the amino group of a second amino acid.

Genes annotated directly (8):
- TPP1 (tripeptidyl peptidase 1): enables, IEA; ISS PMID:14609438
- MMP3 (matrix metallopeptidase 3 (stromelysin 1, progelatinase)): enables, ISS; IEA
- PGPEP1L (pyroglutamyl-peptidase I like): enables, IBA
- PGPEP1 (pyroglutamyl-peptidase I): enables, IBA
- MMP9 (matrix metallopeptidase 9): enables, IEA; ISS
- SEC11A (SEC11 homolog A, signal peptidase complex subunit): enables, IEA; IBA
- A0A8I3PYH6: enables, IEA; IBA
- SEC11C (SEC11 homolog C, signal peptidase complex subunit): enables, IEA; IBA

Genes annotated directly: enables, IEA (173):
MMP7, HPN, ELANE, PLAT, CAPN15, ENPEP, LOC478196, TMPRSS11A, LOC100684662, CAPN8, FAP, CNDP1, MME, ZMPSTE24, LGMN, PCSK2, ACR, LOC478220, HTRA2, LOC482175, SHH, DHH, PIGK, CAPN3, KLK7,
CAPN10, CAPN1, HABP2, CTSG, CAPN11, TMPRSS12, BMP1, TMPRSS3, IHH, NAPSA, LOC482172, EIF3F, PROC, KLK10, F7, PREP, PRSS32, PSMB5, TMPRSS7, LOC119881700, KLKB1, TMPRSS6, PRSS59, GZMA, PRSS33,
AMZ1, PRSS22, MMP1, ADAMTS2, STAMBPL1, REN, KLK14, LOC475521, MASP2, PSMD7, LTF, MMP8, TMPRSS13, CASP3, KLK12, TMPRSS11G, FUNDC2, C1S, LOC119881487, CAPN2, CFB, CAPN9, LOC476356, CAPN7, MPND,
TMPRSS5, F2, UNC5CL, CTSK, CPA5, PRSS56, PRSS51, A0A8I3RRI7, DPP7, TMPRSS2, XPNPEP3, KLK13, CFI, PRSS38, MASP1, TMPRSS4, KLK15A, KLK5, APEH, F10, DESI1, MYSM1, LMLN, FURIN, PSMB11,
PRSS48, CTRL, PRSS2, PSMD14, PEPD, LVRN, RHBDD1, LOC489748, TMPRSS11D, PRSS57, CPA3, PRSS8, KLK8, CASP14, LOC102151714, COPS5, GZMB, ACE, PRSS55, CFD, PRPF8, PRSS53, LOC448801, KLK11, GZMK,
MMP11, CTSE, CAPN5, C1R, PRSS27, CTRB2, ADAMTS4, EIF3H, LOC610150, F9, MMP2, CORIN, HM13, F12, CAPN12, F11, ANPEP, CNDP2, STAMBP, MMP13, CASP9, C2, TMPRSS9, CTSS, TMPRSS15,
CAPN13, CAPN14, ADAMTS5, COPS6, ASTL, TMPRSS11F, DESI2, KLK9, OVCH2, PLAU, PRSS50, AMZ2, PRSS12, MALT1, C1RL, HGFAC, CASP7, CTSH, PRSS36, CTSD, LOC100049001, LOC609323, BLMH

Genes annotated directly: enables, IBA; IEA (7):
LACTB PREPL CIROP CFAP44 LAP3 LONP2 NPEPL1

Identifier: GO:0008233
Synonyms: hydrolase, acting on peptide bonds; peptide hydrolase activity; protease activity
Parent terms: is a hydrolase activity; is a catalytic activity, acting on a protein
Child terms with annotated genes: endopeptidase activity (381); ATP-dependent peptidase activity (7); cysteine-type peptidase activity (164); serine-type peptidase activity (175); metallopeptidase activity (184); exopeptidase activity (91); omega peptidase activity (9); ubiquitin-like protein peptidase activity (109); aspartic-type peptidase activity (28); glutamic-type peptidase activity (1); threonine-type peptidase activity (13)
